CDK4 linked melanoma
Homo sapiens, Enrichr library Rare Diseases AutoRIF ARCHS4 Predictions

Set type: genes associated with a disease
Resource: https://amp.pharm.mssm.edu/geneshot/

Genes (200):
ABCB5, CSE1L, RRM2, KIF14, TPX2, BIRC5, PCNA, MLANA, MELK, NCAPD2, SLC25A5, CIP2A, GPR161, HNRNPU, SLC35F2, CKAP2L, RRP1B, HNRNPC, SLC16A6, DEPDC1, TDRD12, AURKB, NUP155, IQGAP3, SHCBP1,
KPNA2, RP11-611O2.3, PTBP1, FBXO5, NDC1, NSD2, GSTP1, TCF19, RCC2, GART, SLC45A2, DLGAP5, ASPM, ALG8, CDK2, TFAP2A, PLK4, ALYREF, DCT, FUBP1, NCAPG2, CCNB1, NCAPD3, HNRNPL, KIFC1,
TK1, SSRP1, PARP1, MTMR2, CDCA5, POLE, CDCA2, NT5DC3, PRKDC, TEKTIP1, PKMYT1, PMEL, PHF19, SMC2, GAPDHS, MAD2L1, TIMELESS, ATAD2, DNMT1, MCM3, EXO1, HASPIN, PHACTR1, KIF20A, CCNB2,
POLQ, KIF20B, GTSE1, CEP55, ESPL1, RACGAP1, GAS2L3, TOP2A, GPR143, FANCI, NEMP1, SKA3, ARHGAP11A, TRPM1, HMG20B, PLK1, FMN1, HJURP, CDC20, RAD18, MRE11, DTL, CHAF1A, RFWD3, STIP1,
RPA1, TBC1D7, RUMY4, WDHD1, ECT2, MCM4, E2F1, MCM5, LIG1, TYMS, OCA2, INCENP, TMPO, NCAPG, MCM8, KIF23, NUP98, CNOT1, NUP205, CTNNB1, SPAG5, FEN1, CDCA8, SMC4, NUSAP1,
TBC1D16, SOX10, SSX4B, UHRF1, PRC1, KIF11, ANAPC1, CDK1, MITF, NQO1, TRIP13, CEP57, SRSF2, TYR, MCM2, PBK, STIL, MCM7, NUP153, NUP210, CCT5, RFC5, MFSD12, E2F2, RBM12,
HEATR1, ANXA5, EXOC3, NONO, CCNF, RRM1, CENPF, KIF15, TYRP1, CKAP2, NCAPH, MASTL, CKAP5, DIAPH3, H2AX, SSX4, POLD1, KIF2C, KIF22, BLM, BACE2, TACC3, NARS2, CABLES1, TTF2,
PPP6R3, TOPBP1, CAD, CDC6, ANLN, KHSRP, DHX9, NUP50, KIF4A, BUB1B, LMNB2, POLA1, MYBL2, DHX15, ILF3, TROAP, NUP188, FOXM1, BUB1, NUF2, SLC24A5, TICRR, MKI67, TTK, LMNB1
